Organism: Homo sapiens
Source: Harmonizome dataset DISEASES Text-mining Gene-Disease Association Evidence Scores
Set type: disease
Association: gene-disease associations from automated text-mining of biomedical literature
Measurement: association by text-mining

Genes (100):
- PAX6 (paired box 6)
- WT1 (WT1 transcription factor)
- FSHB (follicle stimulating hormone subunit beta)
- ELP4 (elongator acetyltransferase complex subunit 4)
- MPPED2 (metallophosphoesterase domain containing 2)
- DCDC1 (doublecortin domain containing 1)
- PITX2 (paired like homeodomain 2)
- FOXC1 (forkhead box C1)
- IMMP1L (inner mitochondrial membrane peptidase subunit 1)
- DNAJC24 (DnaJ heat shock protein family (Hsp40) member C24)
- CAT (catalase)
- PRRG4 (proline rich and Gla domain 4)
- FOXE3 (forkhead box E3)
- VSX2 (visual system homeobox 2)
- LUZP2 (leucine zipper protein 2)
- SLC38A8 (solute carrier family 38 member 8)
- CYP1B1 (cytochrome P450 family 1 subfamily B member 1)
- PAX1 (paired box 1)
- SIX3 (SIX homeobox 3)
- PAX2 (paired box 2)
- PITX3 (paired like homeodomain 3)
- POLDIP3 (DNA polymerase delta interacting protein 3)
- NR2E1 (nuclear receptor subfamily 2 group E member 1)
- GSC2 (goosecoid homeobox 2)
- KRT3 (keratin 3)
- PTER (phosphotriesterase related)
- ACP1 (acid phosphatase 1)
- GCNT2 (glucosaminyl (N-acetyl) transferase 2 (I blood group))
- KDM2B (lysine demethylase 2B)
- IRX6 (iroquois homeobox 6)
- PAX3 (paired box 3)
- RCN1 (reticulocalbin 1)
- B3GLCT (beta 3-glucosyltransferase)
- GAS2 (growth arrest specific 2)
- EMX1 (empty spiracles homeobox 1)
- LGR4 (leucine rich repeat containing G protein-coupled receptor 4)
- IGF2 (insulin like growth factor 2)
- PAX4 (paired box 4)
- OTX2 (orthodenticle homeobox 2)
- MNX1 (motor neuron and pancreas homeobox 1)
- CD151 (CD151 molecule (Raph blood group))
- IRX3 (iroquois homeobox 3)
- DLX1 (distal-less homeobox 1)
- HERC2 (HECT and RLD domain containing E3 ubiquitin protein ligase 2)
- CRYBA4 (crystallin beta A4)
- OTX1 (orthodenticle homeobox 1)
- AK2 (adenylate kinase 2)
- LDHA (lactate dehydrogenase A)
- NDP (norrin cystine knot growth factor NDP)
- GPR143 (G protein-coupled receptor 143)
- BDNF (brain derived neurotrophic factor)
- CRYAA (crystallin alpha A)
- BFSP2 (beaded filament structural protein 2)
- TUBGCP4 (tubulin gamma complex component 4)
- KRT12 (keratin 12)
- GDF6 (growth differentiation factor 6)
- ACP2 (acid phosphatase 2, lysosomal)
- WNT7B (Wnt family member 7B)
- LATS1 (large tumor suppressor kinase 1)
- ALX4 (ALX homeobox 4)
- SIX6 (SIX homeobox 6)
- POU3F4 (POU class 3 homeobox 4)
- LTBP3 (latent transforming growth factor beta binding protein 3)
- LTBP2 (latent transforming growth factor beta binding protein 2)
- KIF21A (kinesin family member 21A)
- ABCB6 (ATP binding cassette subfamily B member 6 (LAN blood group))
- HESX1 (HESX homeobox 1)
- CRYBB2 (crystallin beta B2)
- SOX1 (SRY-box transcription factor 1)
- NEUROD1 (neuronal differentiation 1)
- EYA1 (EYA transcriptional coactivator and phosphatase 1)
- KCNA4 (potassium voltage-gated channel subfamily A member 4)
- PAX5 (paired box 5)
- FOXD3 (forkhead box D3)
- HGFAC (HGF activator)
- PAX9 (paired box 9)
- CST4 (cystatin S)
- HBG2 (hemoglobin subunit gamma 2)
- ERG (ETS transcription factor ERG)
- NEB (nebulin)
- HHAT (hedgehog acyltransferase)
- BMP4 (bone morphogenetic protein 4)
- OCA2 (OCA2 melanosomal transmembrane protein)
- PRDX6 (peroxiredoxin 6)
- SOX2 (SRY-box transcription factor 2)
- DACH1 (dachshund family transcription factor 1)
- HMOX2 (heme oxygenase 2)
- LRP6 (LDL receptor related protein 6)
- CRLF1 (cytokine receptor like factor 1)
- ESD (esterase D)
- CHM (CHM Rab escort protein)
- JPT1 (Jupiter microtubule associated homolog 1)
- EXT2 (exostosin glycosyltransferase 2)
- HRAS (HRas proto-oncogene, GTPase)
- CHKA (choline kinase alpha)
- CRX (cone-rod homeobox)
- SLC6A1 (solute carrier family 6 member 1)
- ATP2A2 (ATPase sarcoplasmic/endoplasmic reticulum Ca2+ transporting 2)
- ISL1 (ISL LIM homeobox 1)
- MSX1 (msh homeobox 1)

Gene set: aniridia
OMIM mapping confirmed by DO. [SN]. (Human Disease Ontology, DOID_12271)
